Psoroptes ovis: curated Gene Ontology annotations
Source: UniProt-GOA
Evidence codes: IDA direct assay; ISS sequence or structural similarity

protein homodimerization activity (molecular function, GO:0042803)
- Q3BJY7 (Tropomyosin): enables, ISS

contractile muscle fiber (cellular component, GO:0043292)
- Q3BJY7: located in, IDA PMID:16817997

regulation of muscle contraction (biological process, GO:0006937)
- Q3BJY7: involved in, ISS
